Netrin domain
Homo sapiens, Harmonizome dataset InterPro Predicted Protein Domain Annotations

Link: https://www.ebi.ac.uk/interpro/entry/IPR001134
Set type: protein domain
Association: protein-protein domain associations by sequence similarity to domain signatures
Measurement: association by computational motif search

Genes (22):
ADAMTSL5, C3, C4A, C4B_2, C5, FRZB, NTN1, NTN3, NTN4, NTN5, PCOLCE, PCOLCE2, SFRP1, SFRP2, SFRP4, SFRP5, TIMP1, TIMP2, TIMP3, TIMP4, WFIKKN1, WFIKKN2
